Organism: Homo sapiens
Source: Harmonizome dataset GeneRIF Biological Term Annotations
Set type: biological term
Association: gene-biological term associations from literature-supported statements describing functions of genes
Measurement: association by literature curation

Genes (21):
AKT1, ANG, APOA1, CCL2, COL18A1, CTCF, CXCL8, ENG, FGF2, FLT1, IL1B, IL6, MAPK1, PDGFA, RNASE2, RNASE4, RNH1, TNF, TP53, VCAM1, VEGFA

Set: angiogenin
